Organism: Danio rerio
Source: Alliance of Genome Resources disease annotations
Evidence codes: IEA electronic annotation

Associated genes (25):
- appa (amyloid beta precursor protein a): implicated via orthology, IEA based on APP (Hsa)
- appb (amyloid beta precursor protein b): implicated via orthology, IEA based on APP (Hsa)
- ccr11.1 (chemokine (C-C motif) receptor 11.1): marker via orthology, IEA based on CCR2 (Hsa)
- ccr2 (C-C motif chemokine receptor 2): marker via orthology, IEA based on CCR2 (Hsa)
- cd36 (CD36 molecule (CD36 blood group)): marker via orthology, IEA based on CD36 (Hsa)
- clu (clusterin): implicated via orthology, IEA based on CLU (Hsa)
- csnk1a1 (casein kinase 1, alpha 1): marker via orthology, IEA based on CSNK1A1 (Hsa)
- dag1 (dystroglycan 1): implicated via orthology, IEA based on DAG1 (Hsa)
- fas (Fas cell surface death receptor): marker via orthology, IEA based on FAS (Hsa)
- myh6 (myosin, heavy chain 6, cardiac muscle, alpha): implicated via orthology, IEA based on Mhc (Dme)
- myh7 (myosin heavy chain 7): implicated via orthology, IEA based on Mhc (Dme)
- myh7l (myosin heavy chain 7-like): implicated via orthology, IEA based on Mhc (Dme)
- myhb (myosin, heavy chain b): implicated via orthology, IEA based on MYH2 (Hsa), Mhc (Dme)
- myhc4 (myosin heavy chain 4): implicated via orthology, IEA based on Mhc (Dme)
- myhz1.1 (myosin, heavy polypeptide 1.1, skeletal muscle): implicated via orthology, IEA based on MYH2 (Hsa), Mhc (Dme)
- myhz1.1l (myosin, heavy polypeptide 1.1, like): implicated via orthology, IEA based on Mhc (Dme)
- myhz1.2 (myosin, heavy polypeptide 1.2, skeletal muscle): implicated via orthology, IEA based on Mhc (Dme)
- myhz1.3 (myosin, heavy polypeptide 1.3, skeletal muscle): implicated via orthology, IEA based on Mhc (Dme)
- myhz2 (myosin, heavy polypeptide 2, fast muscle specific): implicated via orthology, IEA based on Mhc (Dme)
- smyhc1 (slow myosin heavy chain 1): implicated via orthology, IEA based on Mhc (Dme)
- smyhc2 (slow myosin heavy chain 2): implicated via orthology, IEA based on Mhc (Dme)
- smyhc3 (slow myosin heavy chain 3): implicated via orthology, IEA based on Mhc (Dme)
- sod2 (superoxide dismutase 2, mitochondrial): implicated via orthology, IEA based on SOD2 (Hsa)
- tubg1 (tubulin, gamma 1): implicated via orthology, IEA based on TUBG1 (Hsa)
- vcp (valosin containing protein): implicated via orthology, IEA based on VCP (Hsa)

Further genes annotated to more specific terms (15):
- hnrnpaba (heterogeneous nuclear ribonucleoprotein A/Ba)
- msi2b (musashi RNA-binding protein 2b)
- anxa11a (annexin A11a)
- msi1b (musashi RNA binding protein 1b)
- hnrnpa3 (heterogeneous nuclear ribonucleoprotein A3)
- zgc:136908 (zgc:136908)
- tnfa (tumor necrosis factor a (TNF superfamily, member 2))
- tnfb (tumor necrosis factor b (TNF superfamily, member 2))
- anxa11b (annexin A11b)
- egf (epidermal growth factor)
- hnrnpa1b (heterogeneous nuclear ribonucleoprotein A1b)
- gne (glucosamine (UDP-N-acetyl)-2-epimerase/N-acetylmannosamine kinase)
- psmc5 (proteasome 26S subunit, ATPase 5)
- hnrnpa1a (heterogeneous nuclear ribonucleoprotein A1a)
- msi2a (musashi RNA-binding protein 2a)

Disease: inclusion body myositis
A myositis that is characterized by late onset of skeletal muscle inflammation, weakness, and atrophy with cytoplasmic granules and vacuoles in the muscle.
Identifier: DOID:3429
Synonyms: Hereditary Inclusion Body Myopathy; HIBM; IBM; inclusion body myositides; sporadic inclusion body myopathy; sporadic inclusion body myositis
Parent terms: is a myositis
Child terms with annotated genes: inclusion body myopathy with Paget disease of bone and frontotemporal dementia (15); GNE myopathy (1); congenital myopathy 6 (13)
